Organism: Drosophila melanogaster
Source: FlyBase phenotype annotations (phenotypic class, or the anatomical structure affected)
Aspect: phenotypic class

Genes whose perturbation gives this phenotype (7):
- Mettl14 (Methyltransferase like 14): Mettl14<fs> (adult stage, progressive) PMID:33674589; Mettl14<SK1> (adult stage, progressive) PMID:33674589
- brp (bruchpilot): brp<+t83.4> (adult stage, progressive) PMID:36469518
- CG3164 (uncharacterized protein): vptr<MI06431> (adult stage, dominant) PMID:34884779
- CG7857 (uncharacterized protein): Otud6<C183A> (adult stage) PMID:39127721
- CG17646 (uncharacterized protein): CG17646<MI04004> (adult stage, dominant) PMID:34884779
- w (white): w<a> (adult stage) PMID:34884779; w<co> (adult stage) PMID:34884779; w<1118> (adult stage, dominant) PMID:34884779
- 14-3-3zeta (14-3-3zeta): 14-3-3ζ<K52N> PMID:36001342

Phenotype: decreased efficacy of short-term memory
Phenotype that is a decrease in the efficacy of short-term memory (GO:0007614) relative to controls. 'short-term memory' is defined as: 'The memory process that deals with the storage, retrieval and modification of information received a short time (up to about 30 minutes) ago. This type of memory is typically dependent on direct, transient effects of second messenger activation.'
Identifier: FBcv:0007520
Synonyms: reduced efficacy of short-term memory
Parent terms: is a abnormal short-term memory; is a decreased efficacy of memory
